ketone biosynthetic process
Homo sapiens, Harmonizome dataset GO Biological Process Annotations 2025

The chemical reactions and pathways resulting in the formation of ketones, a class of organic compounds that contain the carbonyl group, CO, and in which the carbonyl group is bonded only to carbon atoms. The general formula for a ketone is RCOR, where R and R are alkyl or aryl groups. (Gene Ontology, GO_0042181)

Link: http://amigo.geneontology.org/amigo/term/GO:0042181
Set type: biological process
Association: gene-biological process associations from curated gene annotations
Measurement: association by literature curation

Genes (12):
- AKR1C3 (aldo-keto reductase family 1 member C3)
- CACNA1H (calcium voltage-gated channel subunit alpha1 H)
- CYP11B1 (cytochrome P450 family 11 subfamily B member 1)
- CYP11B2 (cytochrome P450 family 11 subfamily B member 2)
- FSHB (follicle stimulating hormone subunit beta)
- HSD17B1 (hydroxysteroid 17-beta dehydrogenase 1)
- LHB (luteinizing hormone subunit beta)
- SIRT6 (sirtuin 6)
- SRD5A2 (steroid 5 alpha-reductase 2)
- SYCP2 (synaptonemal complex protein 2)
- TPI1 (triosephosphate isomerase 1)
- UBIAD1 (UbiA prenyltransferase domain containing 1)
